ARID4B (AT-rich interaction domain 4B) (part 2 of 5)
Homo sapiens, GTRD 20.06

Method: at least one ChIP-seq meta-cluster of the factor in the promoter, -1000 to +100 bp from the transcription start site

Bound genes, continued:
CRAT, CRB2, CRBN, CRCP, CREB1, CREB3, CREB3L1, CREB3L2, CREB3L3, CREB3L4, CREB5, CREBBP, CREBL2, CREBRF, CREBZF, CRELD1, CRELD2, CREM, CRHR1, CRIP1, CRIP2, CRIPT, CRIPTO, CRK, CRKL,
CRLF3, CRLS1, CRNKL1, CROCCP2, CROCCP4, CROT, CRTC1, CRTC2, CRTC3-AS1, CRY1, CRY2, CRYBB2P1, CRYBG1, CRYGC, CRYGS, CRYL1, CRYM, CRYZ, CRYZL1, CRYZL2P, CRYZL2P-SEC16B, CS, CSAD, CSE1L-DT, CSF2RB,
CSF3, CSGALNACT1, CSGALNACT2, CSGALNACT2-DT, CSK, CSKMT, CSNK1A1, CSNK1D, CSNK1E, CSNK1G1, CSNK1G2, CSNK1G3, CSNK2A1, CSNK2A2, CSNK2B, CSPP1, CSRNP1, CSRNP2, CSRP1, CSRP1-AS1, CSRP2, CST9, CSTB, CSTF1, CSTF2,
CSTF2T, CSTF3, CSTF3-DT, CSTPP1, CT45A10, CT62, CT75, CTB-30L5.1, CTBP1, CTBP1-DT, CTBS, CTCF, CTDNEP1, CTDP1, CTDP1-DT, CTDSP1, CTDSP2, CTDSPL, CTDSPL2, CTH, CTHRC1, CTIF, CTNNA1, CTNNA1-AS1, CTNNB1,
CTNNBIP1, CTNNBL1, CTNND1, CTNS, CTPS1, CTR9, CTSA, CTSB, CTSC, CTSD, CTSE, CTSH, CTSV, CTTN, CTU1, CTU2, CTXN2, CUEDC1, CUEDC2, CUL1, CUL2, CUL3, CUL4A, CUL4B, CUL5,
CUL7, CUL9, CUTC, CUX1, CWC15, CWC22, CWC25, CWC27, CWF19L1, CWF19L2, CXCL16, CXCL17, CXCL2, CXCL6, CXorf38, CXorf58, CXXC1, CXXC5, CXXC5-AS1, CYB561A3, CYB561D1, CYB561D2, CYB5A, CYB5B, CYB5D1,
CYB5D2, CYB5R1, CYB5R3, CYB5R4, CYB5R5, CYBA, CYBC1, CYC1, CYCS, CYFIP1, CYFIP2, CYGB, CYLD, CYP17A1, CYP17A1-AS1, CYP1A1, CYP1B1-AS1, CYP20A1, CYP24A1, CYP27A1, CYP27C1, CYP2D6, CYP2E1, CYP2J2, CYP2U1,
CYP2W1, CYP46A1, CYP4F12, CYP4F3, CYP51A1, CYP51A1-AS1, CYP7A1, CYP8B1, CYREN, CYRIB, CYSRT1, CYSTM1, CYTH1, CYTH2, CYTOR, CZIB, CZIB-DT, DAAM1, DAB1, DAB2, DAB2IP, DACT3, DACT3-AS1, DAD1, DAGLA,
DAGLB, DALRD3, DANCR, DAO, DAP-DT, DAP3, DAPK1, DAPK2, DAPK3, DARS1, DARS1-AS1, DARS2, DAXX, DAZAP1, DAZAP2, DBF4, DBF4B, DBI, DBIL5P, DBN1, DBNL, DBP, DBR1, DBT, DCAF1,
DCAF11, DCAF12, DCAF13, DCAF15, DCAF16, DCAF17, DCAF4, DCAF5, DCAF6, DCAF7, DCAF8, DCAKD, DCBLD1, DCBLD2, DCDC1, DCDC2, DCHS2, DCK, DCLRE1B, DCLRE1C, DCP1A, DCP1B, DCP2, DCPH1, DCPS,
DCTD, DCTN3, DCTN4, DCTN5, DCTN6, DCTN6-DT, DCTPP1, DCUN1D2, DCUN1D3, DCUN1D4, DCUN1D5, DCXR, DCXR-DT, DDAH1, DDAH2, DDB1, DDB2, DDC, DDHD1, DDHD1-DT, DDI2, DDIAS, DDIT3, DDIT4, DDIT4-AS1,
DDN, DDO, DDOST, DDR1, DDT, DDX1, DDX10, DDX11-AS1, DDX11L10, DDX11L5, DDX17, DDX18, DDX19A, DDX19A-DT, DDX19B, DDX21, DDX23, DDX24, DDX25, DDX27, DDX28, DDX31, DDX39A, DDX39B, DDX39B-AS1,
DDX3Y, DDX41, DDX42, DDX46, DDX47, DDX49, DDX5, DDX50, DDX51, DDX52, DDX54, DDX55, DDX56, DDX59, DDX59-AS1, DDX6, DEAF1, DECR2, DEDD, DEDD2, DEF6, DEF8, DEFB121, DEGS1, DEGS2,
DELE1, DEMA1, DENND10, DENND1C, DENND2A, DENND2B, DENND2C, DENND3, DENND3-AS1, DENND4A, DENND4B, DENND4C, DENND5A, DENND5B-AS1, DENND6A, DENND6A-DT, DENND6B, DENR, DEPDC1, DEPDC1B, DEPDC4, DEPDC5, DEPDC7, DEPP1, DEPTOR,
DERA, DERL2, DESI1, DESI2, DET1, DEXI, DFFA, DFFB, DGAT1, DGAT2, DGAT2-DT, DGCR2, DGCR6L, DGCR8, DGKA, DGKD, DGKE, DGKG, DGKK, DGKQ, DGKZ, DGLUCY, DGUOK, DHCR24, DHCR7,
DHCR7-DT, DHDDS, DHDH, DHFR, DHFR2, DHH-AS1, DHODH, DHPS, DHRS1, DHRS11, DHRS12, DHRS13, DHRS2, DHRS3, DHRS4, DHRS4-AS1, DHRS4L1, DHRS4L2, DHRS7, DHRS7B, DHTKD1, DHX15, DHX16, DHX29, DHX30,
DHX32, DHX33, DHX34, DHX35, DHX36, DHX37, DHX38, DHX40, DHX57, DHX58, DHX8, DHX9, DIABLO, DIAPH1, DIAPH1-AS1, DIAPH2, DIAPH3, DICER1, DICER1-AS1, DIDO1, DIMT1, DIO1, DIP2A, DIP2B, DIP2C-AS1,
DIS3, DIS3L2, DISC1, DISP1, DISP2, DISP3, DIXDC1, DKK1, DKKL1, DLAT, DLC1, DLD, DLEU2, DLG1, DLG1-AS1, DLG2, DLG3, DLG4, DLG5, DLGAP1-AS6, DLGAP4, DLGAP4-AS1, DLGAP5, DLK1, DLL1,
DLL3, DLL4, DLST, DLX1, DLX2, DLX2-DT, DLX6, DMAC2, DMAC2L, DMAP1, DMD, DMGDH, DMKN, DMTF1, DMTF1-AS1, DMTN, DMWD, DMXL1, DNA2, DNAAF1, DNAAF10, DNAAF11, DNAAF19, DNAAF2, DNAAF3,
DNAAF4, DNAAF4-CCPG1, DNAAF5, DNAAF6, DNAAF8, DNAAF9, DNAH10, DNAH11, DNAH12, DNAH14, DNAH2, DNAH6, DNAH7, DNAH9, DNAI1, DNAI4, DNAI7, DNAJA1, DNAJA2, DNAJA2-DT, DNAJA3, DNAJB1, DNAJB11, DNAJB12, DNAJB13,
DNAJB2, DNAJB4, DNAJB5, DNAJB5-DT, DNAJB6, DNAJB9, DNAJC1, DNAJC10, DNAJC11, DNAJC12, DNAJC14, DNAJC16, DNAJC18, DNAJC19, DNAJC2, DNAJC21, DNAJC24, DNAJC25, DNAJC25-GNG10, DNAJC27, DNAJC27-AS1, DNAJC28, DNAJC3, DNAJC3-DT, DNAJC30,
DNAJC4, DNAJC5, DNAJC6, DNAJC7, DNAJC8, DNAJC9-AS1, DNAL1, DNAL4, DNALI1, DNASE1, DNASE1L1, DNASE1L2, DNASE2, DNER, DNLZ, DNM1, DNM1L, DNM2, DNMT1, DNMT3A, DNPEP, DNPEP-AS1, DNPH1, DNTTIP1, DNTTIP2,
DOC2A, DOCK4, DOCK6, DOCK7, DOCK7-DT, DOCK8, DOCK9, DOHH, DOK4, DOK6, DOLK, DOLPP1, DONSON, DOP1A, DOP1B, DOT1L, DPAGT1, DPCD, DPF1, DPF2, DPF3, DPH1, DPH2, DPH3, DPH5,
DPH5-DT, DPH6, DPH6-DT, DPH7, DPM1, DPM2, DPP3, DPP4, DPP7, DPP8, DPP9, DPY19L1, DPY19L2P3, DPY19L3, DPY19L3-DT, DPY19L4, DPY30, DPYD, DPYSL2, DQX1, DR1, DRAM1, DRAM2, DRAP1, DRC10,
DRC12, DRC2, DRC3, DRC4, DRC7, DRC8, DRC9, DRD3, DRG1, DRG2, DROSHA, DSC2, DSCAML1, DSCC1, DSCR9, DSE, DSEL-AS1, DSG1-AS1, DSG2, DSN1, DSP, DSP-AS1, DST, DSTN, DSTYK,
DTD1, DTL, DTNA, DTNB, DTNBP1, DTWD1, DTWD2, DTX2, DTX4, DTYMK, DUS1L, DUS2, DUS3L, DUS4L, DUSP1, DUSP10, DUSP11, DUSP12, DUSP13B, DUSP14, DUSP16, DUSP18, DUSP19, DUSP28, DUSP4,
DUSP5, DUSP6, DUSP7, DUSP9, DUT, DUT-AS1, DVL1, DVL2, DXO, DYM, DYNC1H1, DYNC1I2, DYNC1LI1, DYNC1LI2, DYNC1LI2-DT, DYNC2H1, DYNC2I1, DYNC2I2, DYNC2LI1, DYNLL1, DYNLRB2, DYNLT1, DYNLT2, DYNLT2B, DYNLT3,
DYRK1A, DYRK2, DYRK3, DYRK3-AS1, DYRK4, DZANK1, DZIP1, DZIP3, E2F1, E2F2, E2F3, E2F4, E2F5, E2F6, E2F7, E2F8, E4F1, EAF1, EAF2, EAPP, EARS2, EBAG9, EBAG9P1, EBLN3P, EBNA1BP2,
EBPL, ECD, ECE1, ECE2, ECH1, ECHDC1, ECHDC2, ECI1, ECI2, ECI2-DT, ECPAS, ECSIT, ECT2, EDA, EDA2R, EDAR, EDC3, EDC4, EDEM1, EDEM2, EDEM3, EDF1, EDN1, EDRF1, EDRF1-DT,
EEA1, EED, EEF1A1, EEF1A1P23, EEF1A1P45, EEF1AKMT2, EEF1AKMT3, EEF1B2, EEF1D, EEF1E1, EEF1G, EEF2, EEF2K, EEF2KMT, EEFSEC, EEIG1, EEIG2, EEPD1, EFCAB10, EFCAB11, EFCAB12, EFCAB13, EFCAB14, EFCAB7, EFEMP2,
EFHB, EFHC1, EFHD2, EFL1, EFNA1, EFNA3, EFNA4, EFNA4-EFNA3, EFNB1, EFNB2, EFR3A, EFR3B, EFTUD2, EGLN2, EGLN3, EGOT, EGR2, EGR3, EGR4, EHBP1, EHBP1L1, EHD1, EHD3, EHD4, EHHADH,
EHMT1, EI24, EID2, EID2B, EIF1, EIF1AD, EIF1AX, EIF1AY, EIF1B, EIF2AK1, EIF2AK2, EIF2AK3, EIF2AK3-DT, EIF2AK4, EIF2B1, EIF2B2, EIF2B3, EIF2B4, EIF2B5, EIF2D, EIF2S1, EIF2S3, EIF3A, EIF3B, EIF3D,
EIF3E, EIF3F, EIF3G, EIF3H, EIF3I, EIF3J, EIF3J-DT, EIF3K, EIF3L, EIF3M, EIF4A1, EIF4A2, EIF4A3, EIF4B, EIF4E, EIF4E2, EIF4E3, EIF4EBP2, EIF4EBP3, EIF4ENIF1, EIF4G1, EIF4G2, EIF4G3, EIF4H, EIF5,
EIF5A, EIF5A2, EIF5B, EIF6, EIPR1, ELAC1, ELAC2, ELAPOR1, ELAVL1, ELF1, ELF2, ELF3, ELK1, ELK3, ELK4, ELL, ELL3, ELMO2, ELMO2P1, ELMOD1, ELMOD2, ELMOD3, ELN, ELOA, ELOA-AS1,
ELOC, ELOF1, ELOVL1, ELOVL3, ELOVL5, ELOVL6, ELOVL7, ELP1, ELP2, ELP3, ELP4, ELP5, ELP6, EMC1, EMC1-AS1, EMC10, EMC2, EMC3, EMC4, EMC6, EMC7, EMC8, EMC9, EMD, EME1,
EME2, EMG1, EMG1-1, EMID1, EMILIN2, EML1, EML2, EML6, EMSY, EMSY-DT, EMX1, ENC1, ENDOD1, ENDOG, ENDOV, ENGASE, ENKD1, ENKUR, ENO1, ENO1-AS1, ENO3, ENO4, ENOPH1, ENOSF1, ENOX2,
ENPP1, ENPP3, ENSA, ENSG00000004866, ENSG00000063587, ENSG00000064489, ENSG00000100101, ENSG00000105793, ENSG00000105889, ENSG00000111671, ENSG00000111780, ENSG00000111850, ENSG00000115239, ENSG00000116957, ENSG00000119812, ENSG00000120341, ENSG00000120709, ENSG00000124224, ENSG00000124593, ENSG00000130703, ENSG00000133961, ENSG00000137843, ENSG00000139323, ENSG00000140650, ENSG00000141858,
ENSG00000141979, ENSG00000142539, ENSG00000144455, ENSG00000144785, ENSG00000145075, ENSG00000145979, ENSG00000148362, ENSG00000149557, ENSG00000150526, ENSG00000151327, ENSG00000152926, ENSG00000154874, ENSG00000156273, ENSG00000158169, ENSG00000158747, ENSG00000159216, ENSG00000159239, ENSG00000162840, ENSG00000163156, ENSG00000164053, ENSG00000165121, ENSG00000166848, ENSG00000167774, ENSG00000167807, ENSG00000168746,
ENSG00000168852, ENSG00000169093, ENSG00000170089, ENSG00000170919, ENSG00000171570, ENSG00000172014, ENSG00000173366, ENSG00000174840, ENSG00000175170, ENSG00000176222, ENSG00000176700, ENSG00000176912, ENSG00000177337, ENSG00000177418, ENSG00000178636, ENSG00000178882, ENSG00000179082, ENSG00000180071, ENSG00000180385, ENSG00000181135, ENSG00000181222, ENSG00000182057, ENSG00000182621, ENSG00000182912, ENSG00000184220,
ENSG00000184414, ENSG00000186184, ENSG00000186301, ENSG00000186448, ENSG00000186854, ENSG00000187534, ENSG00000188002, ENSG00000188185, ENSG00000188223, ENSG00000188459, ENSG00000196096, ENSG00000196295, ENSG00000196605, ENSG00000196741, ENSG00000196826, ENSG00000196951, ENSG00000197099, ENSG00000197536, ENSG00000197582, ENSG00000197670, ENSG00000197912, ENSG00000197943, ENSG00000198106, ENSG00000198211, ENSG00000198948,
ENSG00000202360, ENSG00000203441, ENSG00000203497, ENSG00000203761, ENSG00000203804, ENSG00000204055, ENSG00000204060, ENSG00000204121, ENSG00000204685, ENSG00000204709, ENSG00000204860, ENSG00000204872, ENSG00000205360, ENSG00000205794, ENSG00000206145, ENSG00000206417, ENSG00000206828, ENSG00000212127, ENSG00000212978, ENSG00000213160, ENSG00000213204, ENSG00000213228, ENSG00000213297, ENSG00000213310, ENSG00000213888,
ENSG00000213904, ENSG00000213946, ENSG00000214106, ENSG00000214265, ENSG00000214347, ENSG00000214369, ENSG00000214439, ENSG00000214559, ENSG00000214646, ENSG00000214796, ENSG00000214900, ENSG00000215067, ENSG00000215154, ENSG00000215158, ENSG00000215409, ENSG00000215440, ENSG00000215447, ENSG00000215464, ENSG00000215483, ENSG00000215790, ENSG00000215838, ENSG00000215878, ENSG00000216331, ENSG00000216519, ENSG00000216621,
ENSG00000216775, ENSG00000217801, ENSG00000218175, ENSG00000218363, ENSG00000218617, ENSG00000220412, ENSG00000220804, ENSG00000221990, ENSG00000223349, ENSG00000223398, ENSG00000223473, ENSG00000223478, ENSG00000223503, ENSG00000223508, ENSG00000223546, ENSG00000223635, ENSG00000223653, ENSG00000223725, ENSG00000223745, ENSG00000223749, ENSG00000223768, ENSG00000223797, ENSG00000223799, ENSG00000223813, ENSG00000223935,
ENSG00000224032, ENSG00000224043, ENSG00000224086, ENSG00000224093, ENSG00000224157, ENSG00000224311, ENSG00000224321, ENSG00000224358, ENSG00000224418, ENSG00000224467, ENSG00000224505, ENSG00000224579, ENSG00000224616, ENSG00000224680, ENSG00000224786, ENSG00000224897, ENSG00000224916, ENSG00000224988, ENSG00000225046, ENSG00000225076, ENSG00000225098, ENSG00000225138, ENSG00000225173, ENSG00000225205, ENSG00000225264,
ENSG00000225292, ENSG00000225365, ENSG00000225442, ENSG00000225506, ENSG00000225511, ENSG00000225640, ENSG00000225650, ENSG00000225806, ENSG00000225850, ENSG00000225880, ENSG00000225969, ENSG00000225975, ENSG00000225979, ENSG00000225981, ENSG00000226048, ENSG00000226200, ENSG00000226220, ENSG00000226239, ENSG00000226242, ENSG00000226314, ENSG00000226330, ENSG00000226419, ENSG00000226580, ENSG00000226747, ENSG00000226819,
ENSG00000226853, ENSG00000226864, ENSG00000226900, ENSG00000226912, ENSG00000226944, ENSG00000226954, ENSG00000226964, ENSG00000226968, ENSG00000227014, ENSG00000227028, ENSG00000227036, ENSG00000227038, ENSG00000227110, ENSG00000227370, ENSG00000227398, ENSG00000227482, ENSG00000227492, ENSG00000227540, ENSG00000227543, ENSG00000227589, ENSG00000227634, ENSG00000227671, ENSG00000227775, ENSG00000227790, ENSG00000227946,
ENSG00000227959, ENSG00000228144, ENSG00000228175, ENSG00000228201, ENSG00000228242, ENSG00000228265, ENSG00000228274, ENSG00000228275, ENSG00000228288, ENSG00000228293, ENSG00000228327, ENSG00000228350, ENSG00000228404, ENSG00000228432, ENSG00000228485, ENSG00000228616, ENSG00000228624, ENSG00000228709, ENSG00000228737, ENSG00000228782, ENSG00000228791, ENSG00000228801, ENSG00000228816, ENSG00000228835, ENSG00000228839,
ENSG00000228903, ENSG00000229167, ENSG00000229276, ENSG00000229291, ENSG00000229365, ENSG00000229388, ENSG00000229498, ENSG00000229539, ENSG00000229582, ENSG00000229609, ENSG00000229666, ENSG00000229672, ENSG00000229766, ENSG00000229862, ENSG00000229922, ENSG00000229931, ENSG00000229947, ENSG00000230021, ENSG00000230091, ENSG00000230121, ENSG00000230124, ENSG00000230185, ENSG00000230201, ENSG00000230216, ENSG00000230310,
ENSG00000230337, ENSG00000230438, ENSG00000230530, ENSG00000230555, ENSG00000230570, ENSG00000230641, ENSG00000230647, ENSG00000230658, ENSG00000230695, ENSG00000230710, ENSG00000230731, ENSG00000230952, ENSG00000230955, ENSG00000231113, ENSG00000231154, ENSG00000231170, ENSG00000231187, ENSG00000231188, ENSG00000231207, ENSG00000231294, ENSG00000231304, ENSG00000231441, ENSG00000231703, ENSG00000231770, ENSG00000231856,
ENSG00000231881, ENSG00000231909, ENSG00000232065, ENSG00000232098, ENSG00000232104, ENSG00000232202, ENSG00000232334, ENSG00000232445, ENSG00000232480, ENSG00000232504, ENSG00000232546, ENSG00000232788, ENSG00000232909, ENSG00000232912, ENSG00000233008, ENSG00000233038, ENSG00000233044, ENSG00000233058, ENSG00000233098, ENSG00000233203, ENSG00000233246, ENSG00000233255, ENSG00000233270, ENSG00000233396, ENSG00000233483,
ENSG00000233487, ENSG00000233492, ENSG00000233509, ENSG00000233547, ENSG00000233780, ENSG00000233825, ENSG00000233871, ENSG00000233937, ENSG00000233975, ENSG00000234233, ENSG00000234336, ENSG00000234350, ENSG00000234494, ENSG00000234509, ENSG00000234535, ENSG00000234678, ENSG00000234688, ENSG00000234690, ENSG00000234928, ENSG00000235010, ENSG00000235042, ENSG00000235084, ENSG00000235214, ENSG00000235237, ENSG00000235280,
ENSG00000235354, ENSG00000235501, ENSG00000235663, ENSG00000235790, ENSG00000235910, ENSG00000236008, ENSG00000236021, ENSG00000236053, ENSG00000236168, ENSG00000236200, ENSG00000236255, ENSG00000236269, ENSG00000236307, ENSG00000236333, ENSG00000236514, ENSG00000236519, ENSG00000236527, ENSG00000236591, ENSG00000236617, ENSG00000236643, ENSG00000236677, ENSG00000236816, ENSG00000236848, ENSG00000237004, ENSG00000237021,
ENSG00000237073, ENSG00000237107, ENSG00000237126, ENSG00000237166, ENSG00000237265, ENSG00000237298, ENSG00000237301, ENSG00000237436, ENSG00000237499, ENSG00000237601, ENSG00000237753, ENSG00000237775, ENSG00000237786, ENSG00000237854, ENSG00000237879, ENSG00000237945, ENSG00000237980, ENSG00000238045, ENSG00000238123, ENSG00000238132, ENSG00000238150, ENSG00000238164, ENSG00000238166, ENSG00000238221, ENSG00000238279,
ENSG00000238287, ENSG00000238290, ENSG00000238344, ENSG00000239523, ENSG00000239899, ENSG00000239944, ENSG00000239969, ENSG00000239985, ENSG00000240006, ENSG00000240050, ENSG00000240063, ENSG00000240216, ENSG00000240429, ENSG00000240790, ENSG00000241362, ENSG00000241946, ENSG00000242073, ENSG00000242154, ENSG00000242198, ENSG00000242242, ENSG00000242337, ENSG00000242507, ENSG00000242759, ENSG00000242797, ENSG00000243024,
ENSG00000243243, ENSG00000243491, ENSG00000243766, ENSG00000243832, ENSG00000244036, ENSG00000244167, ENSG00000244255, ENSG00000244300, ENSG00000244619, ENSG00000244627, ENSG00000244668, ENSG00000244879, ENSG00000245059, ENSG00000245281, ENSG00000245322, ENSG00000245552, ENSG00000245750, ENSG00000245904, ENSG00000245910, ENSG00000245958, ENSG00000246250, ENSG00000246263, ENSG00000246334, ENSG00000246889, ENSG00000246898,
ENSG00000246982, ENSG00000247199, ENSG00000247317, ENSG00000247324, ENSG00000247735, ENSG00000247844, ENSG00000248050, ENSG00000248092, ENSG00000248101, ENSG00000248121, ENSG00000248161, ENSG00000248235, ENSG00000248275, ENSG00000248334, ENSG00000248461, ENSG00000248503, ENSG00000248515, ENSG00000248740, ENSG00000248821, ENSG00000248925, ENSG00000249085, ENSG00000249141, ENSG00000249240, ENSG00000249262, ENSG00000249378,
ENSG00000249494, ENSG00000249540, ENSG00000249572, ENSG00000249650, ENSG00000249661, ENSG00000249673, ENSG00000249679, ENSG00000249740, ENSG00000249898, ENSG00000249967, ENSG00000249996, ENSG00000250061, ENSG00000250115, ENSG00000250222, ENSG00000250244, ENSG00000250264, ENSG00000250299, ENSG00000250362, ENSG00000250600, ENSG00000250622, ENSG00000250634, ENSG00000250644, ENSG00000250678, ENSG00000250770, ENSG00000250938,
ENSG00000251015, ENSG00000251026, ENSG00000251079, ENSG00000251131, ENSG00000251151, ENSG00000251161, ENSG00000251298, ENSG00000251357, ENSG00000251396, ENSG00000251450, ENSG00000251516, ENSG00000251535, ENSG00000251569, ENSG00000251583, ENSG00000251604, ENSG00000251680, ENSG00000252192, ENSG00000252211, ENSG00000253047, ENSG00000253133, ENSG00000253172, ENSG00000253196, ENSG00000253257, ENSG00000253320, ENSG00000253390,
ENSG00000253428, ENSG00000253445, ENSG00000253477, ENSG00000253535, ENSG00000253549, ENSG00000253552, ENSG00000253582, ENSG00000253603, ENSG00000253618, ENSG00000253633, ENSG00000253653, ENSG00000253669, ENSG00000253695, ENSG00000253720, ENSG00000253852, ENSG00000253865, ENSG00000253882, ENSG00000253917, ENSG00000254010, ENSG00000254027, ENSG00000254233, ENSG00000254286, ENSG00000254333, ENSG00000254348, ENSG00000254363,
ENSG00000254483, ENSG00000254553, ENSG00000254554, ENSG00000254635, ENSG00000254678, ENSG00000254692, ENSG00000254699, ENSG00000254732, ENSG00000254779, ENSG00000254854, ENSG00000254860, ENSG00000254929, ENSG00000254935, ENSG00000255073, ENSG00000255093, ENSG00000255104, ENSG00000255121, ENSG00000255139, ENSG00000255144, ENSG00000255145, ENSG00000255182, ENSG00000255198, ENSG00000255234, ENSG00000255236, ENSG00000255254,
ENSG00000255267, ENSG00000255292, ENSG00000255401, ENSG00000255432, ENSG00000255439, ENSG00000255507, ENSG00000255508, ENSG00000255513, ENSG00000255517, ENSG00000255568, ENSG00000255585, ENSG00000255663, ENSG00000255835, ENSG00000255872, ENSG00000255921, ENSG00000255966, ENSG00000255992, ENSG00000256007, ENSG00000256028, ENSG00000256030, ENSG00000256073, ENSG00000256159, ENSG00000256164, ENSG00000256206, ENSG00000256280,
ENSG00000256377, ENSG00000256407, ENSG00000256500, ENSG00000256514, ENSG00000256566, ENSG00000256591, ENSG00000256594, ENSG00000256632, ENSG00000256646, ENSG00000256825, ENSG00000256861, ENSG00000256925, ENSG00000256950, ENSG00000256966, ENSG00000256982, ENSG00000257052, ENSG00000257135, ENSG00000257155, ENSG00000257252, ENSG00000257303, ENSG00000257327, ENSG00000257341, ENSG00000257355, ENSG00000257379, ENSG00000257433,
ENSG00000257489, ENSG00000257545, ENSG00000257767, ENSG00000257800, ENSG00000257808, ENSG00000257818, ENSG00000257839, ENSG00000257878, ENSG00000257921, ENSG00000258017, ENSG00000258082, ENSG00000258101, ENSG00000258186, ENSG00000258230, ENSG00000258256, ENSG00000258285, ENSG00000258311, ENSG00000258325, ENSG00000258384, ENSG00000258404, ENSG00000258446, ENSG00000258457, ENSG00000258465, ENSG00000258503, ENSG00000258504,
ENSG00000258539, ENSG00000258568, ENSG00000258591, ENSG00000258620, ENSG00000258633, ENSG00000258665, ENSG00000258674, ENSG00000258677, ENSG00000258704, ENSG00000258728, ENSG00000258790, ENSG00000258813, ENSG00000258881, ENSG00000258924, ENSG00000258941, ENSG00000258957, ENSG00000258999, ENSG00000259053, ENSG00000259054, ENSG00000259059, ENSG00000259060, ENSG00000259066, ENSG00000259080, ENSG00000259088, ENSG00000259132,
ENSG00000259164, ENSG00000259215, ENSG00000259235, ENSG00000259251, ENSG00000259301, ENSG00000259316, ENSG00000259319, ENSG00000259347, ENSG00000259349, ENSG00000259353, ENSG00000259354, ENSG00000259363, ENSG00000259409, ENSG00000259424, ENSG00000259467, ENSG00000259474, ENSG00000259498, ENSG00000259522, ENSG00000259579, ENSG00000259580, ENSG00000259641, ENSG00000259687, ENSG00000259699, ENSG00000259738, ENSG00000259753,
ENSG00000259774, ENSG00000259784, ENSG00000259826, ENSG00000259827, ENSG00000259843, ENSG00000259867, ENSG00000259910, ENSG00000259923, ENSG00000259943, ENSG00000259984, ENSG00000260000, ENSG00000260007, ENSG00000260018, ENSG00000260057, ENSG00000260081, ENSG00000260093, ENSG00000260101, ENSG00000260148, ENSG00000260170, ENSG00000260209, ENSG00000260213, ENSG00000260219, ENSG00000260233, ENSG00000260249, ENSG00000260274,
ENSG00000260281, ENSG00000260285, ENSG00000260342, ENSG00000260352, ENSG00000260403, ENSG00000260404, ENSG00000260420, ENSG00000260430, ENSG00000260493, ENSG00000260498, ENSG00000260519, ENSG00000260526, ENSG00000260571, ENSG00000260608, ENSG00000260669, ENSG00000260678, ENSG00000260702, ENSG00000260714, ENSG00000260729, ENSG00000260735, ENSG00000260742, ENSG00000260778, ENSG00000260782, ENSG00000260806, ENSG00000260874,
ENSG00000260914, ENSG00000260927, ENSG00000260992, ENSG00000261002, ENSG00000261054, ENSG00000261067, ENSG00000261071, ENSG00000261094, ENSG00000261130, ENSG00000261147, ENSG00000261202, ENSG00000261220, ENSG00000261242, ENSG00000261348, ENSG00000261349, ENSG00000261423, ENSG00000261427, ENSG00000261431, ENSG00000261439, ENSG00000261459, ENSG00000261514, ENSG00000261553, ENSG00000261574, ENSG00000261645, ENSG00000261717,
ENSG00000261832, ENSG00000261884, ENSG00000261886, ENSG00000262099, ENSG00000262304, ENSG00000262445, ENSG00000262481, ENSG00000262583, ENSG00000262587, ENSG00000262633, ENSG00000262660, ENSG00000262681, ENSG00000262691, ENSG00000262728, ENSG00000262772, ENSG00000262801, ENSG00000262879, ENSG00000263020, ENSG00000263063, ENSG00000263293, ENSG00000263307, ENSG00000263620, ENSG00000263627, ENSG00000263809, ENSG00000263884,
ENSG00000263934, ENSG00000264057, ENSG00000264070, ENSG00000264093, ENSG00000264187, ENSG00000264300, ENSG00000264488, ENSG00000264527, ENSG00000264538, ENSG00000264545, ENSG00000264575, ENSG00000264589, ENSG00000264630, ENSG00000264668, ENSG00000264772, ENSG00000264914, ENSG00000264920, ENSG00000265008, ENSG00000265028, ENSG00000265257, ENSG00000265342, ENSG00000265451, ENSG00000265758, ENSG00000265799, ENSG00000265818,
ENSG00000265888, ENSG00000266036, ENSG00000266302, ENSG00000266304, ENSG00000266501, ENSG00000266575, ENSG00000266673, ENSG00000266824, ENSG00000266904, ENSG00000266913, ENSG00000266929, ENSG00000266933, ENSG00000266955, ENSG00000266969, ENSG00000266973, ENSG00000266997, ENSG00000267001, ENSG00000267002, ENSG00000267022, ENSG00000267036, ENSG00000267047, ENSG00000267059, ENSG00000267110, ENSG00000267120, ENSG00000267121,
ENSG00000267140, ENSG00000267144, ENSG00000267173, ENSG00000267179, ENSG00000267191, ENSG00000267228, ENSG00000267261, ENSG00000267268, ENSG00000267278, ENSG00000267280, ENSG00000267282, ENSG00000267314, ENSG00000267321, ENSG00000267334, ENSG00000267335, ENSG00000267340, ENSG00000267360, ENSG00000267385, ENSG00000267395, ENSG00000267416, ENSG00000267422, ENSG00000267475, ENSG00000267477, ENSG00000267530, ENSG00000267532,
ENSG00000267598, ENSG00000267676, ENSG00000267699, ENSG00000267740, ENSG00000267750, ENSG00000267751, ENSG00000267852, ENSG00000267858, ENSG00000267986, ENSG00000268061, ENSG00000268107, ENSG00000268133, ENSG00000268173, ENSG00000268186, ENSG00000268230, ENSG00000268364, ENSG00000268400, ENSG00000268643, ENSG00000268744, ENSG00000268750, ENSG00000268784, ENSG00000268790, ENSG00000268858, ENSG00000268870, ENSG00000268889,
ENSG00000269026, ENSG00000269054, ENSG00000269107, ENSG00000269110, ENSG00000269139, ENSG00000269145, ENSG00000269303, ENSG00000269307, ENSG00000269388, ENSG00000269476, ENSG00000269516, ENSG00000269533, ENSG00000269546, ENSG00000269590, ENSG00000269646, ENSG00000269680, ENSG00000269749, ENSG00000269755, ENSG00000269859, ENSG00000269921, ENSG00000269954, ENSG00000269961, ENSG00000270024, ENSG00000270069, ENSG00000270090,
ENSG00000270136, ENSG00000270177, ENSG00000270249, ENSG00000270299, ENSG00000270316, ENSG00000270344, ENSG00000270419, ENSG00000270504, ENSG00000270549, ENSG00000270562, ENSG00000270604, ENSG00000270610, ENSG00000270673, ENSG00000270775, ENSG00000270876, ENSG00000270982, ENSG00000271040, ENSG00000271086, ENSG00000271099, ENSG00000271119, ENSG00000271200, ENSG00000271284, ENSG00000271335, ENSG00000271380, ENSG00000271443,
ENSG00000271483, ENSG00000271495, ENSG00000271538, ENSG00000271576, ENSG00000271616, ENSG00000271741, ENSG00000271784, ENSG00000271849, ENSG00000271853, ENSG00000271855, ENSG00000271880, ENSG00000271888, ENSG00000271918, ENSG00000271938, ENSG00000271991, ENSG00000272057, ENSG00000272081, ENSG00000272086, ENSG00000272104, ENSG00000272146, ENSG00000272162, ENSG00000272172, ENSG00000272259, ENSG00000272269, ENSG00000272273,
ENSG00000272277, ENSG00000272282, ENSG00000272384, ENSG00000272438, ENSG00000272459, ENSG00000272502, ENSG00000272523, ENSG00000272524, ENSG00000272525, ENSG00000272556, ENSG00000272562, ENSG00000272617, ENSG00000272645, ENSG00000272647, ENSG00000272657, ENSG00000272662, ENSG00000272663, ENSG00000272677, ENSG00000272693, ENSG00000272721, ENSG00000272741, ENSG00000272752, ENSG00000272762, ENSG00000272772, ENSG00000272822,
ENSG00000272853, ENSG00000272869, ENSG00000272888, ENSG00000272894, ENSG00000272916, ENSG00000272921, ENSG00000272931, ENSG00000272933, ENSG00000272969, ENSG00000272980, ENSG00000272994, ENSG00000273004, ENSG00000273015, ENSG00000273047, ENSG00000273049, ENSG00000273066, ENSG00000273084, ENSG00000273106, ENSG00000273137, ENSG00000273154, ENSG00000273155, ENSG00000273171, ENSG00000273184, ENSG00000273189, ENSG00000273249,
ENSG00000273269, ENSG00000273270, ENSG00000273297, ENSG00000273299, ENSG00000273340, ENSG00000273345, ENSG00000273432, ENSG00000273571, ENSG00000273596, ENSG00000273654, ENSG00000273674, ENSG00000273724, ENSG00000273734, ENSG00000273796, ENSG00000273998, ENSG00000274086, ENSG00000274259, ENSG00000274265, ENSG00000274269, ENSG00000274322, ENSG00000274430, ENSG00000274562, ENSG00000274605, ENSG00000274760, ENSG00000274798,
ENSG00000274874, ENSG00000274922, ENSG00000275161, ENSG00000275198, ENSG00000275294, ENSG00000275386, ENSG00000275395, ENSG00000275406, ENSG00000275437, ENSG00000275468, ENSG00000275645, ENSG00000275646, ENSG00000275674, ENSG00000275688, ENSG00000275944, ENSG00000276019, ENSG00000276116, ENSG00000276141, ENSG00000276185, ENSG00000276302, ENSG00000276386, ENSG00000276609, ENSG00000276678, ENSG00000276784, ENSG00000276805
